GO term: NADP+ catabolic process
Species: Danio rerio
Database: Gene Ontology annotations
Description: The chemical reactions and pathways resulting in the breakdown of nicotinamide adenine dinucleotide phosphate (NADP+), a coenzyme that interconverts with its reduced form, NADPH, in many redox and biosynthetic reactions.
Identifier: GO:0006742
Synonyms: NADP (oxidized) catabolic process; NADP (oxidized) catabolism; NADP (reduced) catabolic process; NADP (reduced) catabolism; NADP breakdown; NADP catabolic process
Parent terms: is a purine nucleotide catabolic process; is a NADP+ metabolic process; is a pyridine nucleotide catabolic process
Aspect: biological process
Evidence codes: IBA biological aspect of ancestor

Genes annotated directly (1):
- nudt17 (nudix (nucleoside diphosphate linked moiety X)-type motif 17): involved in, IBA
